Organism: Homo sapiens
Source: miEAA, NPInter mature

microRNAs (13):
hsa-miR-10b-3p, hsa-miR-1279, hsa-miR-16-2-3p, hsa-miR-195-3p, hsa-miR-26a-1-3p, hsa-miR-26a-2-3p, hsa-miR-302a-3p, hsa-miR-3145-3p, hsa-miR-335-3p, hsa-miR-33a-3p, hsa-miR-630, hsa-miR-873-5p, hsa-miR-9-3p

microRNA set: DIAPH2
